Organism: Homo sapiens
Source: DSigDB
Evidence: kinase inhibitor profiling, Roche panel

Targets (5):
- CLK4 (CDC like kinase 4): Ki 12.5893 nM
- PRKX (protein kinase cAMP-dependent X-linked catalytic subunit): Ki 5.01187 nM
- JAK2 (Janus kinase 2): Ki 12.5893 nM
- PRKG1 (protein kinase cGMP-dependent 1): Ki 10.0 nM
- CDC7 (cell division cycle 7): Ki 7.94328 nM

Compound: Kinome_825
